Relations of Homo sapiens EPN2 in MSigDB transcription factor motif sets, through Pathway Commons

EPN2 has its expression controlled by ATF2; FOXA1; FOXO4; HLF; IRF1; MAZ; MEF2A; MYOG; NFIL3; REPIN1; SF1; SP1; TCF3; TFAP4; ZEB1.